Organism: Caenorhabditis elegans
Source: Gene Ontology annotations
Aspect: molecular function
Evidence codes: IDA direct assay; IEA electronic annotation; IKR key residues; IMP mutant phenotype; ISS sequence or structural similarity; TAS traceable author statement

Genes annotated directly (9):
- gon-1 (A disintegrin and metalloproteinase with thrombospondin motifs gon-1;Peptidase M12B domain-containing protein): enables, IMP PMID:10376599; IEA
- mig-17 (Metalloprotease mig-17): enables, IMP PMID:17491590; IDA PMID:18637819; IEA
- nas-39 (Zinc metalloproteinase nas-39): enables, IEA; ISS PMID:20109220
- nep-2 (Neprilysin-2): enables, TAS PMID:20929849; IEA
- sup-17 (Disintegrin and metalloproteinase domain-containing protein 10 homolog): enables, IEA; ISS PMID:9428412
- unc-71 (Disintegrin and metalloproteinase domain-containing protein unc-71): enables, IEA; ISS PMID:8970152
- zmp-1 (Matrix metalloproteinase-A): enables, IMP PMID:9573338; IEA
- zmp-2 (Matrix metalloproteinase-B): enables, IMP PMID:9573338; IEA
- zmp-3 (Matrix metalloproteinase-C): enables, IMP PMID:9573338; IEA

Genes annotated directly: enables, IEA (92):
AC3.5, adm-2, adm-4, adt-1, adt-2, adt-3, anp-1, C01F1.5, C02G6.2, dpt-1, dpy-31, eelo-2, F27D9.7, F42G10.1, F44E7.4, F49B2.6, hch-1, ltah-1.1, ltah-1.2, nas-1, nas-10, nas-11, nas-12, nas-13, nas-14,
nas-15, nas-16, nas-17, nas-18, nas-19, nas-2, nas-20, nas-21, nas-22, nas-23, nas-24, nas-25, nas-27, nas-28, nas-29, nas-3, nas-30, nas-31, nas-32, nas-33, nas-36, nas-37, nas-38, nas-4, nas-5,
nas-6, nas-7, nas-8, nas-9, nep-1, nep-10, nep-11, nep-12, nep-13, nep-15, nep-16, nep-17, nep-18, nep-20, nep-21, nep-22, nep-23, nep-24, nep-25, nep-26, nep-3, nep-4, nep-5, nep-6, nep-8,
nep-9, pam-1, R03G8.6, T12E12.6, T16G12.1, taf-2, tag-275, toh-1, Y19D10A.6, Y19D10B.6, Y42A5A.1, Y50D7A.13, Y67D8C.9, Y67H2A.7, zmp-4, zmp-5, zmp-6

Shown not to apply (1):
- acn-1 (Inactive angiotensin-converting enzyme-related protein): enables, IKR PMID:14559923

Further genes annotated to more specific terms (58):
B0495.7, ucr-2.2, dvc-1, K03B8.6, K12C11.1, eif-3.F, F53B6.5, ZC434.9, Y56A3A.2, eif-3.H, fce-1, map-1, cpd-1, F09D12.2, F02D8.4, C44B7.11, ucr-1, gcp-2.1, F27D9.13, icpp-55, Y18H1A.9, Y39A3B.1, csn-5, dnpp-1, ucr-2.3,
ccpp-1, mppa-1, C17B7.8, mppb-1, pes-9, rpn-11, T28A11.17, spg-7, T06A4.3, Y71H2AM.11, map-2, Y47C4A.1, F19C6.4, T06A4.1, F37A4.5, Y70C5C.1, fce-2, Y59C2A.1, ymel-1, T13B5.9, T27A8.3, Y43F4A.1, cpd-2, C05G5.5, T28A11.20,
Y53F4B.20, app-1, ccpp-6, suro-1, pid-5, W01A8.6, egl-21, Y47G6A.19

GO term: metallopeptidase activity
Catalysis of the hydrolysis of peptide bonds by a mechanism in which water acts as a nucleophile, one or two metal ions hold the water molecule in place, and charged amino acid side chains are ligands for the metal ions.
Identifier: GO:0008237
Parent terms: is a peptidase activity
Child terms with annotated genes: metalloendopeptidase activity (109); metalloexopeptidase activity (40); metal-dependent deubiquitinase activity (5)
